glycogen storage disease V
Rattus norvegicus, Rat Genome Database disease ontology annotations

A glycogen storage disease that is characterized by onset of exercise intolerance and muscle cramps in childhood or adolescence and that has material basis in homozygous or compound heterozygous mutation in the PYGM gene, which encodes muscle glycogen phosphorylase, on chromosome 11q13.

Identifier: DOID:2746
Synonyms: glycogenosis 5; glycogen storage disease 5; Glycogen Storage Disease Type 5; glycogen storage disease type V; GSD5; GSD V
Parent terms: is a autosomal recessive disease; is a glycogen storage disease
Evidence codes: ISO sequence orthology; ISS sequence or structural similarity

Genes annotated directly (4):
- Catsper1 (cation channel, sperm associated 1): ISO from ClinVar PMID:12118255
- Hif1a (hypoxia inducible factor 1 subunit alpha): ISS from MouseDO
- Pygm (glycogen phosphorylase, muscle associated): ISO from OMIM; ISO from ClinVar PMID:10417800; ISO from CTD PMID:12666117; 2 more
- Ace (angiotensin I converting enzyme): ISO from CTD PMID:12666117
